Organism: Bos taurus
Source: Gene Ontology annotations
Aspect: biological process
Evidence codes: IBA biological aspect of ancestor; IEA electronic annotation; ISS sequence or structural similarity

Genes annotated directly (1):
- TMEM230 (transmembrane protein 230): involved in, ISS; IBA

Genes annotated directly: involved in, IEA (4):
- KIF5B (kinesin family member 5B)
- SNAPIN (SNAP associated protein)
- SPG11 (SPG11 vesicle trafficking associated, spatacsin)
- TOR1A (torsin family 1 member A)

Genes annotated directly: involved in, IBA (9):
- CDK5 (cyclin dependent kinase 5)
- HTT (huntingtin)
- KIF5A (kinesin family member 5A)
- LIN7A (lin-7 homolog A, crumbs cell polarity complex component)
- LIN7B (lin-7 homolog B, crumbs cell polarity complex component)
- LIN7C (lin-7 homolog C, crumbs cell polarity complex component)
- LOC101904627 (transmembrane protein 230-like)
- PDZD11 (PDZ domain containing 11)
- SNCA (synuclein alpha)

Further genes annotated to more specific terms (17):
BLOC1S6 AP3B1 DTNBP1 MX1 AP3B2 BLOC1S2 AP3S1 MX2 AP3S2 TRIM46 AP3M2 DNM1 BLOC1S3 AP3D1 DNM2 BLOC1S1 AP3M1

GO term: synaptic vesicle transport
The directed movement of synaptic vesicles.
Identifier: GO:0048489
Parent terms: is a transport; is a cellular process; is a establishment of vesicle localization; is a synaptic vesicle localization
Child terms with annotated genes: synaptic vesicle budding (5); synaptic vesicle cytoskeletal transport (14)
